GO term: prostaglandin transmembrane transporter activity
Species: Macaca mulatta
Database: Gene Ontology annotations
Description: Enables the transfer of prostaglandins from one side of a membrane to the other. A prostaglandin is any of a group of biologically active metabolites which contain a cyclopentane ring due to the formation of a bond between two carbons of a fatty acid. They have a wide range of biological activities.
Identifier: GO:0015132
Parent terms: is a icosanoid transmembrane transporter activity
Aspect: molecular function
Evidence codes: IBA biological aspect of ancestor; IEA electronic annotation

Genes annotated directly (3):
- SLC22A6 (solute carrier family 22 member 6): enables, IBA; IEA
- SLC22A7 (solute carrier family 22 member 7): enables, IBA; IEA
- SLCO2A1 (solute carrier organic anion transporter family member 2A1): enables, IBA; IEA

Genes annotated directly: enables, IEA (7):
SLC22A2, SLCO2B1, SLCO3A1, ABCC4, SLC22A8, SLCO4A1, SLC22A1
